Organism: Candida dubliniensis CD36
Source: Gene Ontology annotations
Aspect: biological process
Evidence codes: IEA electronic annotation

Genes annotated directly (2):
- PDE2 (3',5'-cyclic-nucleotide phosphodiesterase): acts upstream of or within, IEA
- BCY1 (cAMP-dependent protein kinase regulatory subunit): acts upstream of or within, IEA

Further genes annotated to more specific terms (10):
AFT2, CD36_12360, CD36_16990, CNA1, CNB1, CRZ1, FBP1, FRP1, RIM15, SDS24

GO term: response to starvation
Any process that results in a change in state or activity of a cell or an organism (in terms of movement, secretion, enzyme production, gene expression, etc.) as a result of a starvation stimulus, deprivation of nourishment.
Identifier: GO:0042594
Parent terms: is a response to stress; is a response to nutrient levels
Child terms with annotated genes: cellular response to starvation (7); filamentous growth of a population of unicellular organisms in response to starvation (3); response to metal ion starvation (1)
